Cppppp
Caenorhabditis elegans, Alliance of Genome Resources curated wild-type expression

embryonic cell

Identifier: WBbt:0006326
Parent terms: is a embryonic cell

Genes expressed here (1):
- pal-1 (Homeobox protein pal-1): (Nematoda Life Stage, immunohistochemistry) PMID:11133155
